Organism: Danio rerio
Source: FishEnrichr library GO Biological Process GeneRIF Predicted zscore
Set type: genes predicted for the term from their co-expression with genes already linked to it

Genes (125):
desi2, mapk14a, snu13b, sae1, id1, sox11b, epb41l5, hdac1, gdf3, tbx16, cnot8, rap1aa, lmo7b, snw1, slc16a3b, hcfc1a, tdgf1, ccnb2, smyd5, vangl2, aurkb, dtl, sox19a, dnmt1, atp2b1a,
ddx39ab, porcnl, sass6, slc43a1a, apela, ctbp1, caprin2, tor1, ncaph, cenpw, mych, smarca4a, cfdp1, dkc1, micall2a, dvl2, tnpo2a, nucleolin, cyp11a1.1, axin1, vgll4l, irag2, sox19b, elovl7b, chd7,
prmt6, fgfr1a, llgl1, plrg1, ssrp1a, smad5, ctsba, sp5l, ccne1, znf574, elavl1a, nanog, vrtn, pias4a, mid1ip1l, cdk2, ctcf, tmprss4a, asb11, brd2a, vox, pou5f3, snai1a, gna13b, sox3,
eif4ebp3l, tp53, bmb, foxh1, her7, lbr, plk1, cdt1, aurka, anln, cdk9, med24, nolc1, gspt1l, pcna, ctnna1, ror2, micall2b, ezh2, racgap1, lnx2b, asz1, esco2, gdf9, mylipa,
sall4, avd, spns1, fbl, uhrf1, arf5, ncapd2, pak4, cdc25b, ccnb1, pip5k1aa, tjp3, cxcr4a, stm, rarab, nipblb, pard6gb, cdh1, unga, cyp26a1, ctnnb2, lpar2b, tbp, ccnd1, ttk

Gene list: renal tubule development (GO:0061326)
